GO term: deoxyribonucleoside triphosphate biosynthetic process
Species: Drosophila melanogaster
Database: Gene Ontology annotations
Description: The chemical reactions and pathways resulting in the formation of a deoxyribonucleoside triphosphate, a compound consisting of a nucleobase linked to a deoxyribose sugar esterified with triphosphate on the sugar.
Identifier: GO:0009202
Synonyms: deoxyribonucleoside triphosphate anabolism; deoxyribonucleoside triphosphate biosynthesis; deoxyribonucleoside triphosphate formation; deoxyribonucleoside triphosphate synthesis
Parent terms: is a deoxyribonucleoside triphosphate metabolic process; is a 2'-deoxyribonucleotide biosynthetic process
Child terms with annotated genes: dTTP biosynthetic process (2)
Aspect: biological process
Evidence codes: IDA direct assay

Genes annotated directly (1):
- awd (abnormal wing discs): involved in, IDA PMID:1320004

Further genes annotated to more specific terms (2):
CG5757, Ts
